CNN2
Homo sapiens, miEAA, NPInter mature

microRNAs (14):
- hsa-miR-1202
- hsa-miR-130a-3p
- hsa-miR-133a-3p
- hsa-miR-133b
- hsa-miR-137-3p
- hsa-miR-143-3p
- hsa-miR-23a-3p
- hsa-miR-23b-3p
- hsa-miR-23c
- hsa-miR-24-2-5p
- hsa-miR-346
- hsa-miR-4257
- hsa-miR-4293
- hsa-miR-744-3p
